# GO0090102 cochlea development

Organism: Mus musculus
Source: miEAA, miRWalk GO mature

microRNAs (18):
mmu-let-7b-5p, mmu-miR-124-3p, mmu-miR-136-5p, mmu-miR-149-5p, mmu-miR-17-5p, mmu-miR-181a-5p, mmu-miR-190a-5p, mmu-miR-19b-3p, mmu-miR-23b-3p, mmu-miR-24-3p, mmu-miR-301b-3p, mmu-miR-30e-5p, mmu-miR-324-3p, mmu-miR-425-5p, mmu-miR-541-5p, mmu-miR-758-3p, mmu-miR-7b-5p, mmu-miR-9-5p
